# ROSMARINIC ACID

Organism: Homo sapiens
Source: Probes & Drugs

Targets (15):
- AMPC: biochemical pActivity 4.0
- FBXO3 (F-box protein 3): biochemical pActivity 5.03
- FFP: biochemical pActivity 4.18
- GAA (alpha glucosidase): biochemical pActivity 5.7
- HPGD (15-hydroxyprostaglandin dehydrogenase): biochemical pActivity 4.65
- HSD17B10 (hydroxysteroid 17-beta dehydrogenase 10): biochemical pActivity 4.8
- IMPA1 (inositol monophosphatase 1): biochemical pActivity 4.7
- KDM4E (lysine demethylase 4E): biochemical pActivity 5.0
- MAPT (microtubule associated protein tau): biochemical pActivity 4.88
- MEX-5: biochemical pActivity 5.06
- POLB (DNA polymerase beta): biochemical pActivity 5.7
- POS-1: biochemical pActivity 4.87
- RECQL (RecQ like helicase): biochemical pActivity 4.9
- TDP1 (tyrosyl-DNA phosphodiesterase 1): biochemical pActivity 5.55
- TGR: biochemical pActivity 4.45
